Gene set: GOCC_OLIGOSACCHARYLTRANSFERASE_COMPLEX_A
Species: Homo sapiens
Database: MSigDB 2026.2.Hs, GO cellular component
Description: oligosaccharyltransferase complex A
Exact source: GO:0160226

Members (9):
DDOST, OSTC, KRTCAP2, DAD1, TMEM258, OST4, RPN1, RPN2, STT3A
